Organism: Homo sapiens
Source: Harmonizome dataset Reactome Pathways 2014
Set type: pathway

Genes (26):
PRKCA, ADCY9, PDE1A, ADCY6, PRKACB, ADCY2, CAMK4, PDE1B, CREB1, PRKCG, PRKACG, CALM1, PRKAR2B, GRK2, PRKACA, PDE1C, PRKAR2A, ADCY8, ADCY5, ADCY1, ADCY4, PRKAR1B, ADCY7, ADCY3, PRKAR1A,
PRKCD

Gene list: CaM pathway
Link: http://www.reactome.org/PathwayBrowser/#/R-HSA-111997
